HCC15
Homo sapiens, Harmonizome dataset CCLE Cell Line Gene CNV Profiles

Set type: cell line
Association: gene-cell line associations by copy number variation of gene across cell lines
Measurement: copy number variation by microarray

High copy number (557):
POC1B, CNTNAP5, PIP4K2A, KATNIP, GAPT, PLK2, PLEKHA6, TMEM132C, CELF2, CALML5, TASOR2, UCN3, CALML3, TUBAL3, NET1, AKR1C8, AKR1C3, ASB13, AKR1E2, LINC00705, MANCR, AKR1C6P, AKR1C2, AKR1C1, DLGAP4,
SEC14L1, GPR39, MGC27382, SPRYD3, AKR1C4, INSYN2B, DOCK2, TBX5-AS1, TBX5, NCALD, ASXL2, LRBA, TBX3, PNOC, ZNF395, ELP3, ZSCAN26, NKAPL, ZKSCAN4, ZSCAN9, TOB2P1, PGBD1, H2AC13, H2AC14, H2BC14,
H2BC13, H3C10, LOC100131289, H4C11, H4C12, H2BC15, H2AC15, ZKSCAN3, ZSCAN31, LINC03122, WNT10A, WNT6, CDK5R2, KIF3C, RMST, CYP27A1, PRKAG3, NUTM2A, MIR3131, LOC100129175, IHH, FEV, CFAP65, CRYBA2, LINC00608,
MIR375, NHEJ1, SLC23A3, LOC100288637, XG, LOC541473, PDE4D, ADGRF3, HADHA, HADHB, RETREG2, ZFAND2B, CNPPD1, ZSCAN12P1, ZNF165, ZKSCAN8, ZSCAN16, OR2B6, H1-5, H2AC16, H3C11, H4C13, ARL4C, RAB10, MISP,
PALM, CNOT9, TTLL4, RNF25, STK36, PLCD4, ZNF142, BCS1L, SPP2, UCK2, NR0B2, NUDC, KDF1, LINC00313, LINC00319, AAMP, GPBAR1, PNKD, CATIP, TMBIM1, ARPC2, CTDSP1, MIR26B, SLC11A1, VIL1,
USP37, GAREM2, SHKBP1, CXCR1, TENT5B, TRNP1, H3C12, H2AC17, H2BC17, OR2B2, SEPTIN9, ZSWIM6, ATP8B3, SIK1, BTBD2, MIR3679, CXCR2, ABHD17A, CXCR2P1, RUFY4, CSNK1G2-AS1, ADAT3, SCAMP4, TRPM8, SPTBN4,
KLF16, ARHGAP45, POLR2E, GPX4, TCF3, GRIN3B, TMEM259, CNN2, WDR18, SBNO2, MIR4745, MIR3187, PTBP1, PLPPR3, LOC284837, CSTB, RRP1, PDXK, CFD, ELANE, PRTN3, AZU1, SIGLEC14, KISS1R, MIR1909,
REXO1, LOC100288123, AHI1, CCNT2, ACMSD, CCNT2-AS1, CSNK1G2, MIR32, ABITRAM, CTNNAL1, ACTL7A, ACTL7B, ELP1, TNS1, MTCH2, ACP2, DDB2, NR1H3, CELF1, PSMC3, RAPSN, SLC39A13, MYBPC3, MADD, SPI1,
ABCA7, ARID3A, RRP1B, AMDHD1, TRAPPC10, AGPAT3, R3HDM4, ONECUT3, PIGB, CCPG1, DNAAF4-CCPG1, MKNK2, FRRS1L, TMEM245, LOC151475, CAB39, EPB41L4B, USP25, DAPL1, C1QTNF4, FAM180B, KBTBD4, NDUFS3, PTPMT1, RUNX2,
ELK3, CDK17, HAL, LTA4H, MED16, UBE2B, CDKL3, RAB27A, WDTC1, MIR4669, JADE2, LOC644961, PKP4, XTBD1, NRP1, MIR586, TMEM163, ZWINT, AHI1-DT, SAR1B, IGFBP6, BRD3OS, BRD3, RNU6ATAC, CD164L2,
FCN3, MAP3K6, SYTL1, TMEM222, GPR3, CSAD, CLIC5, LINC01012, LINC00700, SOAT2, AP4E1, DCAF13P3, MIR1266, GNB5, BCL2L10, WDR5, KLF6, KRT2, LINC00200, TUBB8, DIP2C-AS1, MIR5699, MYO5C, TMOD2, LYSMD2,
LEO1, TMOD3, MAPK6, GLDN, IDI1, IDI2-AS1, IDI2, GTPBP4, WDR37, PITRM1-AS1, PITRM1, SCG3, DMXL2, CCDC38, KRT1, KRT3, KRT79, KRT77, KRT4, KRT78, MIR4713, TIPE3, CYP19A1, KRT76, LOC100129617,
ONECUT1, ADARB2-AS1, KRT18, KRT8, TNS2, USP8, LARP4B, ADARB2, ARL2-SNX15, SAC3D1, SNX15, ARPP19, NAALADL1, PFKP, ATOSA, MYO5A, RXRA, LOC283335, RAB3C, SPPL2A, TRPM7, ZMYND11, FAU, MRPL49, ZNHIT2,
TM7SF2, ZFPL1, CDCA5, VPS51, CATSPERH, REXO2, SYVN1, SUPT3H, NXPE4, NXPE1, USP50, LOC100129345, MIR3142, PTTG1, SLU7, ZBED8, MIR146A, LINC00701, EIF4B, FAM30A, RBM7, CROCCP2, NXPE2, CAPN1, SPDYC,
DIP2C, MIR4720, GAN, MIR4731, PIK3R3, VAV2, ATP10B, CENPN, ATMIN, GCSH, C16orf46, PLCG2, HCK, TM9SF4, CCM2L, CHST11, CMC2, MGAT5, SLC22A20P, BCO1, CNEP1R1, HEATR3, DEFB115, DEFB116, CYLD,
NOD2, SNX20, TVP23C, CDRT4, MIR4489, RELA, XKR7, ADAM6, NNMT, C11orf71, SIPA1, MIR4690, DEFB122, DEFB123, DEFB121, TEKT3, DEFB124, SFMBT2, REM1, LINC00028, HTR3A, WASF2, DEFB118, DEFB119, PCNX3,
CFDP1, SLC25A45, NKD1, TIGD3, CTRB1, DPF2, PKD1L2, ITIH5, BIN1, TMPRSS5, CLDN25, ZW10, OR4X2, OR4X1, OR4B1, ZBTB16, TVP23C-CDRT4, AGBL2, NBPF1, BCAR1, FNBP4, MEIS3P1, PDRG1, MCTS2, MIR548O2,
HM13-AS1, CDRT7, HM13, CDC42EP2, PMP22, HTR3B, PRKCQ-AS1, PRKCQ, TENT4B, MIR3193, ID1, USP28, NUP160, TTLL9, LOC284581, SLC26A9, PM20D1, POLA2, RAB29, SLC41A1, NUCKS1, FBXW10B, ADCY7, BRD7, FERMT2,
FRMD8, GNPNAT1, ERO1A, STYX, PSMC6, CFL1, MUS81, FIBP, CCDC85B, EFEMP2, CTSW, FOSL1, CMIP, DUSP15, FOXS1, MYLK2, NTRK3, KAT5, RNASEH2C, RPTOR, FBH1, ANKRD16, IL15RA, LOC399715, MIR3155B,
MIR3155A, RBM17, TBC1D26, CDRT15P2, KIR2DL3, OVOL1, SNX32, IL2RA, COX4I2, GDI2, MST1P2, NEAT1, TRIM16, MAP3K11, C11orf68, DRAP1, ZSWIM7, TPX2, ADORA2B, ARHGAP11B, ZNRD2, ZNRD2-DT, FAM89B, BCL2L1, LINC00707,
ZNF286A, AP5B1, SHLD2, MIR612, PFKFB3, KCNK7, EHBP1L1, MIR3190, MIR3191, GPR137C, PTPRJ, MIR4435-2HG, C5AR2, C5AR1, BBC3, INAFM1, CCDC9, PDPR, SH3GL1P2, MIR548I3, ARHGAP35, TMEM160, LTBP3, AKAP17A, ASMT,
TBC1D29P, HLA-DQB1, ZC3H4, NPAS1, SAE1, LRRC37BP1, HLA-DRB1, SCYL1, HLA-DRB5, GOSR1, HLA-DRB6, GTPBP6, PLCXD1, AP2S1, SUZ12P1, DHRSX, ZBED1, CRLF2, CSF2RA, IL3RA, SLC25A6, MIR3690, ASMTL-AS1, SNAR-E, CALM3,
PNMA8B, PPP5D1P, EXOC3L2, BLOC1S3, ZNF226, MALAT1, ZNF233

Low copy number (980):
CACNA2D3, CIMAP2, PTPRT, FBXL4, STK11, MFSD11, ESR1, CCDC178, MC3R, ZNF675, TINAG, CIMIP1, SUMO1P1, ZNF217, PPP4R1L, TUSC3, FAM209A, RTF2, GCNT7, FAM209B, AURKA, CSTF1, CASS4, MIMS2, TFAP2C,
ZBP1, SPO11, MTRNR2L3, PFDN4, RBM38, CBLN4, ROBO1, TAFA1, GNAS, MIR298, MIR296, GNAS-AS1, SALL4, ADORA2A-AS1, ZFP64, STX16-NPEPL1, NPEPL1, STX16, RAB22A, SEC62, LRRC34, SAMD7, LOC100128164, MYNN, ACTRT3,
PRKCI, PMEPA1, MIR4532, TCEA2, RGS19, LKAAEAR1, SOX18, C20orf204, KIRREL1, MIR941-2, MIR941-3, MIR941-1, MIR941-4, SAMD10, PRPF6, ZNF512B, MIR1914, UCKL1, MIR647, UCKL1-AS1, HELZ2, TPD52L2, ABHD16B, NELFCD, PCK1,
CTCFL, LOC100506384, STMN3, NPBWR2, OPRL1, GPR160, SRMS, FNDC11, PTK6, PPDPF, CLDN11, TNFRSF6B, ZGPAT, LIME1, SLC2A4RG, RAE1, SPATA2, CEBPB, TRERNA1, PEDS1, PEDS1-UBE2V1, UBE2V1, DPM1, KCNG1, MOCS3,
MIR645, BCAS4, RIPOR3, PARD6B, MIR3194, FAM217B, PPP1R3D, SYCP2, PHC3, APCDD1L, LRRC31, TERC, EDN3, ZNF831, MIR4325, ATP5F1E, CTSZ, BMP7, ZFAS1, SNORD12C, SNORD12B, SNORD12, EEF1A2, ARFRP1, MIR569,
SLC2A2, EIF5A2, RTEL1-TNFRSF6B, RTEL1, RNF114, ARFGAP1, MIR4326, COL20A1, FLJ16779, MIR124-3, CHRNA4, NKAIN4, YTHDF1, MIR3196, BIRC7, SKIL, MIR4533, MIR4758, RPS21, RBBP8NL, CABLES2, ADNP, SLC9A8, MRGBP, OGFR,
MIR646HG, CDH26, SLCO4A1-AS1, SLCO4A1, MIR133A2, DPH3P1, TCFL5, COL9A3, MIR1257, PSMA7, HRH3, ADRM1, LAMA5, LOC643542, VAPB, LRRIQ4, DOK5, LINC00029, LINC01056, ARFGEF2, ZNFX1, SLMO2-ATP5E, PRELID3B, TUBB1, AK3,
DNAJC5, CYP24A1, KCNB1, KCNQ2, SLC7A14, LINC00494, SOX14, CLDN18, DBR1, A4GNT, RPL22L1, B4GALT5, GHSR, BHLHE23, GID8, SLC17A9, FAM86HP, TMLHE, LSM14B, MTG2, DDX27, CSE1L, RNF7, GRK7, RASA2,
TRIM42, LOC100131496, NCOA3, PRR23B, FOXL2NB, FOXL2, ESYT3, PRR23A, MRAS, PISRT1, BPESC1, TMEM212, KCNK15, CCN5, MIR3646, TTPAL, ECT2, LINC01260, NCEH1, PKIG, SERINC3, TNFSF10, AGAP1, LINC00659, ATP1B3,
DIDO1, CRMA, MIR1-1, OSBPL2, OSER1-DT, FITM2, GDAP1L1, R3HDML, OSER1, APCDD1L-DT, PXYLP1, XRN1, ATR, RIMS4, MIR3616, ZMYND8, PRR23C, PIK3CB, NME9, ARMC8, CEP70, MRPS22, COPB2, RBP2, RBP1,
LOC100287792, TTI1, ATP9A, DIPK2A, TP53RK, SLC2A10, GATA5, SLC35H1, SLC12A5, CDH22, MKRN7P, OCSTAMP, ZNF334, ZNF663P, ELMO2, NCOA5, CD40, MIR1-1HG, SS18L1, PREX1, MXI1, RAP2B, STAU1, SPSB4, SLC25A36,
LOC100507389, PAQR9, TRPC1, LOC100289361, GK5, SLC9A9-AS1, CHST2, PTGIS, FAIM, GNB4, ZNF639, MFN1, KCNMB3, SLC39A11, SLC33A1, SSR3, TIPARP-AS1, TIPARP, PA2G4P4, LINC00881, CCNL1, SNHG17, SNORA60, SNORA71C, SNHG11,
SNORA71D, SNORA71B, SNORA71E, SNORA71A, ADIG, NMNAT3, RALGAPB, MROH8, BPI, TGM2, RPRD1B, VSTM2L, LINC00489, SNAI1, PTPN1, LOC63930, PCMTD2, KIAA1755, TSHZ2, WFDC12, WFDC5, KCNS1, YWHAB, STK4, WFDC9,
WFDC11, WFDC10A, PI3, SEMG2, SLPI, WFDC6, EPPIN, EPPIN-WFDC6, SPINT3, WFDC13, WFDC10B, RBPJL, SYS1, TP53TG5, SDC4, PTX3, JPH2, LOC100507537, HNF4A, MAGEF1, LINC02877, DHX36, ARHGEF26, ARHGEF26-AS1, LINC01014,
SLC13A3, UBE2C, TNNC2, ZMAT3, PLS1, FLJ46066, MCCC1, B3GNT5, LAMP3, SNHG33, ATP11B, PLCH1, GPR149, SULF2, IL20RB, SACK1D, MIR551B, USP13, MRPL47, NDUFB5, C3orf36, ABCF3, DVL3, ABCC5-AS1, HTR3D,
KCNAB1-AS2, EIF2B5, HTR3E, SLC66A1LP, SRPRB, LINC00880, CTSA, PLTP, PCIF1, SNX21, MMP9, LEKR1, RPN2, MANBAL, GHRH, NNAT, BLCAP, CTNNBL1, ADA, TNIK, SIAH2, ERICH6, WWTR1-AS1, SLITRK3, EIF2A,
SERP1, TSC22D2, TM4SF4, TM4SF1, TM4SF18, HLTF, HLTF-AS1, HPS3, GYG1, CP, PPP1R16B, PLD1, AGTR1, NFATC2, STK4-DT, PABPC1L, WFDC2, SEMG1, MATN4, PIGT, MLF1, DHX35, RUVBL1, ADGRB3, GFM1,
LXN, L3MBTL1, CAMK2N2, PSMD2, SNORD66, EIF4G1, CHRD, THPO, MYBL2, FAM131A, POLR2H, CLCN2, EPHB3, P2RY1, RAB7A, LOC653712, ACAD9, RPN1, SRSF6, LINC01565, PLSCR2, LOC646903, PFN2, PLSCR4, U2SURP,
KCNMB2, ACKR4, GMPS, SEC61A1, NPHP3, UBA5, MCM2, TPRA1, SLC32A1, ACTR5, MISO1, B3GALNT1, ARL14, MIR548AQ, EHHADH-AS1, C3orf70, MSL2, C3orf80, SCARNA7, TRIM59, MIR15B, MIR16-2, SMC4, IFT80, ACTL6A,
DNTTIP1, WFDC3, ALG3, VWA5B2, MIR1224, KCNAB1-AS1, SPATA25, ABCC5, NEURL2, ZSWIM1, CDV3, PARL, BFSP2, SHOX2, TF, ZSWIM3, RYK, ACOT8, ZNF335, HTR3C, MAP6D1, AMOTL2, ANAPC13, MIR4788, SRC,
KY, CEP63, TTC14, ANKUB1, COMMD2, SPATA16, IL12A, MIR3919, CLRN1, CPA3, KDM4C, MIR4789, TOMM34, OR2L13, PDCD10, LRRC77P, PLSCR5, LOC339568, GTSF1L, TOX2, IFT52, LOC90246, GATA2, DNAJB8, DNAJB8-AS1,
SOX2, CFAP92, MME, GOLIM4, ZIC4, ZIC1, DCUN1D1, CRYGS, TBCCD1, FETUB, AHSG, LOC253573, SLC35G2, NCK1, ABTB1, TRH, TMCC1-DT, PODXL2, KBTBD12, PLOD2, DNAJC13, NMD3, SPTSSB, EHHADH, PPP2R3A,
OTOL1, KPNA4, LPIN3, EMILIN3, WWTR1, LBP, AP2M1, LINC00886, KLHL24, AADACP1, GPR171, GP9, CCDC39, SUCNR1, RBL1, MFSD1, CNBP, RAB43, ISY1, ISY1-RAB43, SI, PLCG1, ASTE1, MCF2L2, DBNDD2,
SERPINI2, ZBBX, SERPINI1, RNF13, MAFB, RARRES1, TMEM247, ATP6V1E2, RHOQ, LINC01118, CRIPT, PIGF, MCFD2, ECE2, BCHE, VEPH1, NMRAL2P, IGF2BP2-AS1, ACP3, ARHGAP40, NUP210P1, TXNRD3, IGSF10, SLCO2A1, AADACL2,
TNK2, CLRN1-AS1, GPR87, H1-8, RHO, COPG1, HMCES, EFCC1, ADIPOQ-AS1, ADIPOQ, SNORA63, SNORA4, MIR1248, SNORA81, SNORD2, EIF4A2, RFC4, CPB1, TOP1, ZHX3, PIK3R4, COL6A4P2, DLG1-AS1, MIR4797, SYS1-DBNDD2,
WDR49, TMCC1, PPP1R2, LINC01119, SENP2, SENP5, VPS8, PLSCR1, LINC00578, PCOLCE2, MBD4, SNORA7B, TFDP2, IFT122, DNAJB11, TRA2B, NPHP3-AS1, MIR5704, C3orf22, CHST13, KLF15, BDH1, TOPBP1, MIR5186, SLC51A,
TFRC, P2RY13, MIR548I1, H1-10-AS1, H1-10, DNAJC19, RPL35A, DRC9, LMLN, UBXN7, RNF168, ANKRD18DP, SMCO1, NRROS, WDR53, CEP19, PIGX, FBXO45, COL6A6, SNORA58, MUC13, NTSR1, DLG1, RTP4, RPL39L,
SOCS5, SST, RTP2, LOC100131635, ZBTB38, IGF2BP2, PLXNA1, UROC1, CFAP100, ZXDC, TMEM207, ALDH1L1-AS1, FYTTD1, PHACTR3, MIR922, ZDHHC19, P2RY14, P2RY12, PEX5L, FXR1, PLXND1, PCYT1A, ROPN1B, TM4SF19-DYNLT2B, TM4SF19,
DYNLT2B, PAK2, NUDT16, LOC339874, NUDT16L2P, ATP2C1, MRPL3, SNX4, OSBPL11, FAM86JP, MIR5092, HEG1, ALG1L1P, SNAR-I, GMNC, RTP1, MASP1, MIR944, TMEM41A, OPA1-AS1, OPA1, ZNF385B, BCL6, MBNL1-AS1, RPL32P3,
CHCHD6, CLDN1, CLDN16, HAR1B, HAR1A, ALDH1L1-AS2, SLC41A3, TPRG1-AS2, MIR5002, LOC220729, MGC2889, PLAAT1, YEATS2, ATP13A3, GP5, ATP13A3-DT, HES1, LINC00887, LINC00885, LOC647323, DPPA2P3, SPINT4, MGLL, LRCH3, KNG1,
DZIP1L, LSG1, FAM43A, UMPS, ZNF148, LPP-AS2, FLJ42393, ZNF84, ZNF140, ATP13A5, SGK2, EFCAB12, EEFSEC, SOX2-OT, ETV5, OSTN, ALDH1L1, RUBCN, MIR4756, CCDC14, ROPN1, RSRC1, LRRC15, CPN2, ZBTB11-AS1,
PDCL3P4, ZBTB11, TRMT10C, PCNP, ARB2BP, KLHL6, ITGB5, SLC12A8, WFDC8, FRMPD4, MYLK-AS1, DGKG, PYDC2, ACAD11, NPHP3-ACAD11, LINC01192, P3H2, SNORA49, MED12L, IMPG2, CEP97, RPL24, LOC100130238, EP400P1, DDX51,
NOC4L, GALNT9, OR5H2, OR5H6, LOC100507391, CCDC50, HSPBAP1, OR5K4, SLC49A4, CD86, LOC100129550, OR5K1, GOLGB1, IQCB1, GPR15, OR5K2, CLDND1, TTC7A, ST3GAL6-AS1, ST3GAL6, SENP7, UTS2B, LRCOL1, WASHC2C, AGAP4,
SCHIP1, FBRSL1, MELTF-AS1, MELTF, TMEM14EP, CPOX, TEX55, ZNF10, NXPE3, MIR198, LRRC58, ILDR1, DTX3L, PARP14, PARP15, SLC15A2, NDUFB4, HGD, RABL3, STXBP5L, OR5K3, EAF2, EPAS1, GPR156, ZBED2,
STAG1, NECTIN3-AS1, RAN, CCDC80, SLC35A5, CD200R1L, CDC50CP, MYT1, IQCJ, MYLK, TAGLN3, MIR567, C3orf52, GCSAM, SLC9C1, TMPRSS7, NR1I2, EP400, MMP17, SFSWAP, PUS1, CFAP91, CD200R1, COX17, TFG,
B4GALT4, UPK1B, AADAC, FNDC3B, ACAP2, FAM162A, KPNA1, WDR5B, MIX23, CSTA, CASR, ARGFX, ZNF26, LINC01205, LINC00488, C3orf85, DPPA2, DPPA4, DCDC2, SLC15A4, NECTIN3, STX2, TPRG1, GTPBP8, RMP64,
TBC1D23, PLCXD2, ABHD10, DHFR2, ZNF605, ULK1, TOMM70, LNP1, HCLS1, RAB6B, POPDC2, PLA1A, TMEM45A, ZNF268, PDIA5, P2RX2, TMEM44-AS1, NFKBIZ, IGSF11-AS1, GSK3B, PARP9, ADCY5, CD96, MB21D2, KCNAB1,
DRD3, ZNF80, QTRT2, TBL1XR1, PHLDB2, NSUN3, STX19, COL8A1, NIT2, MIR4796, BTLA, ZPLD1, GMEB2, TMEM39A, POGLUT1, TIMMDC1, CD80, ADPRH, OR11H12, TMEM44, LOC152225, SLC9A9, FSTL1, POLQ, CFAP44-AS1,
GAP43, EGFEM1P, OR5H14, OR5H1, OR5AC2, RIOX2, MIR568, TIGIT, LINC01257, LINC01270, MIR3921, STXBP5-AS1, TMEM108, OR5H15, LOC642426, PIK3CA, FZD10, FZD10-AS1, SPICE1, MIR4446, NAA50, USF3, MAP3K13, RETNLB, GABRR3,
XXYLT1, NEK11, LINC00879, LINC00636, ARL13B
